# GO0055007 cardiac muscle cell differentiation

Organism: Homo sapiens
Source: miEAA, miRWalk GO mature

microRNAs (43):
hsa-miR-92b-3p, hsa-miR-106b-5p, hsa-miR-20a-5p, hsa-miR-33a-5p, hsa-miR-25-3p, hsa-miR-9-3p, hsa-miR-181d-5p, hsa-miR-30c-5p, hsa-miR-34a-5p, hsa-miR-140-5p, hsa-miR-200a-3p, hsa-miR-324-5p, hsa-miR-423-3p, hsa-miR-181c-5p, hsa-miR-124-3p, hsa-miR-149-5p, hsa-miR-183-5p, hsa-miR-181a-5p, hsa-miR-615-3p, hsa-miR-186-5p, hsa-let-7b-5p, hsa-miR-1-3p, hsa-miR-335-5p, hsa-miR-98-5p, hsa-miR-32-5p,
hsa-miR-769-5p, hsa-miR-26a-5p, hsa-miR-192-5p, hsa-miR-100-5p, hsa-miR-128-3p, hsa-miR-181b-5p, hsa-miR-1229-3p, hsa-miR-26b-5p, hsa-miR-22-3p, hsa-miR-122-5p, hsa-let-7a-5p, hsa-miR-200b-3p, hsa-miR-28-5p, hsa-miR-215-5p, hsa-miR-320a-3p, hsa-miR-16-5p, hsa-miR-375-3p, hsa-miR-193b-3p
